# potassium ion transport

Organism: Macaca mulatta
Source: Gene Ontology annotations
Aspect: biological process
Evidence codes: IBA biological aspect of ancestor; IEA electronic annotation; ISS sequence or structural similarity

The directed movement of potassium ions (K+) into, out of or within a cell, or between cells, by means of some agent such as a transporter or pore.

Genes annotated directly (6):
- KCNJ2 (potassium inwardly rectifying channel subfamily J member 2): involved in, IEA; ISS
- KCNMB3 (potassium calcium-activated channel subfamily M regulatory beta subunit 3): involved in, IEA; IBA
- KCNMB1 (potassium calcium-activated channel subfamily M regulatory beta subunit 1): involved in, IEA; IBA
- KCNS1 (potassium voltage-gated channel modifier subfamily S member 1): involved in, IEA; ISS
- KCNMB4 (potassium calcium-activated channel subfamily M regulatory beta subunit 4): involved in, IBA; IEA
- KCNMB2 (potassium calcium-activated channel subfamily M regulatory beta subunit 2): involved in, IBA; IEA

Genes annotated directly: involved in, IEA (91):
KCNJ9, TMEM43, KCNK17, KCNS3, KCND1, KCNQ1, KCNJ10, KCNC1, HCN4, KCNAB3, KCNG2, KCNB1, KCNA10, KCNN4, KCNS2, KCNG4, KCNQ4, ABCC8, KCNJ12, KCNH6, KCND2, KCND3, ATP1A4, ATP1A1, KCNT1,
HCN1, KCNH1, HCN2, MRPS6, KCNB2, KCNJ5, ATP1A2, KCNC2, KCNN1, ATP4A, KCNA6, KCNH2, KCNC3, KCNA7, KCNV1, KCNH7, ABCC9, KCNJ11, KCNU1, KCNK5, ATP1B1, KCNK18, KCNA4, KCNN2, KCNQ3,
KCNH3, KCNJ4, KCNJ3, ATP1B4, KCNQ5, KCNMA1, KCNV2, KCNA5, KCNA1, KCNJ14, KCNAB2, KCNA2, KCNN3, KCNJ13, KCNH5, ATP1A3, KCNG3, CNGA2, TRAPPC1, CNGA4, KCNJ16, KCNAB1, ATP12A, KCNJ15, KCNH4,
KCNG1, KCNK6, KCNC4, KCNH8, ATP1B2, HCN3, KCNQ2, KCNJ8, KCNE3, KCNJ6, KCNF1, KCNT2, ATP1B3, KCNA3, KCNJ1, ATP4B

Further genes annotated to more specific terms (56):
ABCB8, CCDC51, FXYD4, GHITM, HPN, KCNE4, KCNE5, KCNK1, KCNK10, KCNK12, KCNK13, KCNK16, KCNK2, KCNK3, KCNK4, KCNK7, KCNK9, LETM1, LRRC26, LRRC38, LRRC52, LRRC55, PKD2, PKD2L1, SLC12A1,
SLC12A2, SLC12A3, SLC12A4, SLC12A5, SLC12A6, SLC12A7, SLC12A8, SLC12A9, SLC1A3, SLC24A1, SLC24A2, SLC24A3, SLC24A4, SLC24A5, SLC9A1, SLC9A2, SLC9A3, SLC9A4, SLC9A5, SLC9A6, SLC9A7, SLC9A8, SLC9A9, SLC9C1, SLC9C2,
SLC9D1, SNAP25, TMEM175, TMEM38A, TMEM38B, WNK4

Identifier: GO:0006813
Synonyms: cellular potassium ion transport
Parent terms: is a metal ion transport
Child terms with annotated genes: potassium ion transmembrane transport (150)
